Organism: Homo sapiens
Source: Gene Ontology annotations
Aspect: biological process
Evidence codes: TAS traceable author statement

Genes annotated directly: involved in, TAS (8):
NTHL1, NEIL2, TDG, SMUG1, OGG1, MBD4, UNG, NEIL1

GO term: depyrimidination
The disruption of the bond between the sugar in the backbone and the C or T base, causing the base to be removed and leaving a depyrimidinated sugar.
Identifier: GO:0045008
Parent terms: is a base-excision repair, AP site formation; is a DNA modification; is a pyrimidine deoxyribonucleotide catabolic process
